Organism: Homo sapiens
Source: Harmonizome dataset GeneRIF Biological Term Annotations
Set type: biological term
Association: gene-biological term associations from literature-supported statements describing functions of genes
Measurement: association by literature curation

Genes (12):
ARG1, ITGB3, APP, CDKN2A, SIRT1, PRNP, ACE, F5, TARDBP, CPB2, MTHFR, MAPT

Gene list: methylene
